# molybdopterin adenylyltransferase activity

Organism: Macaca mulatta
Source: Gene Ontology annotations
Aspect: molecular function
Evidence codes: IEA electronic annotation

Catalysis of the reaction ATP + molybdopterin = diphosphate + adenylyl-molybdopterin.

Genes annotated directly (1):
- GPHN (gephyrin): enables, IEA

Identifier: GO:0061598
Parent terms: is a adenylyltransferase activity
